Compound: 1,2-DIBROMO-4-(1,2-DIBROMOETHYL)CYCLOHEXANE
Species: Homo sapiens
Database: DSigDB
Evidence: PubChem bioassay activity

Targets (2):
- AR (androgen receptor): Potency 1.3616 uM
- PAFAH1B2 (platelet activating factor acetylhydrolase 1b catalytic subunit 2)
